GO term: positive regulation of glial cell proliferation
Species: Drosophila melanogaster
Database: Gene Ontology annotations
Description: Any process that activates or increases the rate or extent of glial cell proliferation.
Identifier: GO:0060252
Parent terms: is a positive regulation of cell population proliferation; is a positive regulation of gliogenesis; is a regulation of glial cell proliferation
Regulates: positively regulates glial cell proliferation
Aspect: biological process
Evidence codes: IMP mutant phenotype

Genes annotated directly (6):
- Ama (Amalgam): involved in, IMP PMID:32878945
- gcm (glial cells missing): involved in, IMP PMID:19346490
- pyr (pyramus): involved in, IMP PMID:19597479
- RIOK1 (RIO kinase 1): involved in, IMP PMID:23459592
- RIOK2 (RIO kinase 2): involved in, IMP PMID:23459592
- yki (yorkie): involved in, IMP PMID:22069188
